Organism: Homo sapiens
Source: DSigDB
Evidence: PubChem bioassay activity

Targets (1):
- EHMT2 (euchromatic histone lysine methyltransferase 2): Potency 7.0795 uM

Compound: 1-Aminocyclopropanecarboxylic acid
